# FOXR2 (forkhead box R2)

Organism: Homo sapiens
Source: ChEA3 tissue library, fibroblast
Content: genes co-expressed with the factor in samples of this tissue

Co-expressed genes (300):
H2AC2P, RIMBP3B, MTND4LP2, OR4A21P, OR6K6, GPR32P1, RP11-20B24.3, KRTAP12-1, MAGEB5, RP11-701P16.3, KIF2B, LDHBP3, RP1-62D2.4, XXBAC-BPG16N22.5, DUX4L29, MATCAP2, RP11-19P22.7, FAM166AP5, ZFR2, NEK4P2, RP11-812D23.1, RP11-927P21.6, IGKV1D-17, TRIM64EP, AC005105.2,
RP11-321E2.13, CYLC1, SULT1C2, RP11-690C23.4, GTF2IRD2, RPL13P4, ANKRD62, TSPAN10, LNX2, RP11-599B13.9, YEATS2, ZNF3, SHF, U91328.2, NCKAP1L, PGAM5P1, PRYP5, H2BC3, NPAP1P3, MARCKSL1P2, TTI2, H2AC7, ISCA1, AC136616.2, VN1R92P,
XYLT2, H4C13, ARGFXP1, GRAMD4P1, OR8F1P, VCX, ZNF781, EPHA3, BNIP3P32, AC073387.2, IFNWP9, DPP9, CCL16, E2F3P2, RTCA, AC098614.2, VN1R34P, H4C1, LAIR1, C10orf120, ZNF835, AC004386.4, ACSF2, DDX19A, DUSP21,
BLTP3A, NDUFB1, GRAMD4P5, KCNMB4, H2AC15, COX5BP8, OSBPL10, VPS50, SIGLEC7, ANKRD30B, RP11-62C3.10, RP11-405P11.1, SLC28A2, MAGEA5P, S1PR3, RP11-432M8.17, NPHP1, OR51A1P, CTD-2522B17.8, CD6, AC104073.1, TMEM120B, RPSAP71, MTND1P29, RP11-356C4.6,
PCDHGB8P, SIAE, H2AC12, MTCO3P43, AKIP1, GSTO2, ARGFX, ODAD1, PGPEP1, AC004980.10, IL1RAPL1, RP11-676B18.2, RP11-420K14.9, ATG16L2, H4C16, ATP5PD, EFCAB12, H2BC20P, INMT, AC111200.2, BRIX1, DDX25, SLC5A5, OR2AK2, ST8SIA1,
SPAG7, RP3-511B24.5, HMOX2, DNAL1, HS3ST2, KIAA0586, RP5-916O11.3, DAND5, TEDDM1, LGR6, OPRK1, RP11-483E23.2, ADRB1, HNF1B, MICA, ZPBP, GARIN6, H4C2, SLC24A4, DACT3, KRTAP13-4, GPR137C, AC005559.3, CDC5L, DUX4L17,
H4C9, ZGLP1, OR52D1, MAP3K11, ZSCAN31, LY86, LASP1NB, WDR31, H2BC17, H2BC11, ICA1L, PPIAL4G, OR51E2, FKRP, RP11-109N23.1, RP11-358N4.3, RP11-126O22.3, ATP7A, CCDC24, CD300C, LILRA5, LYZL1, RP11-560O20.1, ART1, TMEM107,
IFNA6, NDUFS7, ACOXL, CTD-2267D19.7, RP11-570L14.1, H4C11, FOXB1, DCAKD, RAB37, DEF8, GCM1, BMP10, SATB2, NDRG3, MIR9-1HG, SPIB, NUGGC, PRMT7, H4C5, PTCH2, GLRX5, ZNF556, H2AC4, TCF7L1, WARS1P1,
TUBD1, TBR1, H3C13, AMT, KLHL2, RP11-158C21.3, DAGLB, H4C8, ISX, ETV3, MAPKBP1, PPIE, RP11-229P13.2, ZNF277, ELOA3P, H2BC10, ZSCAN5A, ADGRF1, ZNF638, DNAI4, FAM110D, H4C6, NOVA2, CCDC170, RP11-986E7.2,
C19orf67, RP11-15P13.1, RP11-350G24.2, RP11-967K21.2, DBP, H2AC21, OR51I1, C20orf144, MSX1, NOVA1, PEX26, PLCD4, ADPRHL1, H4C15, ALDH8A1, GNPTAB, INTS10, ADAMTS18, CRELD2, BRD7P6, AC008686.1, RP3-389A20.5, FKBP9P1, ATP8A2, SLC1A6,
RP11-629P16.1, AC005336.4, H2BC15, GCSHP2, ZNF500, GRIA4, SCLY, ELAPOR1, ZNF623, NGRN, SLC15A1, ZNF382, H2BC7, SLITRK2, GSTT1, RP11-775L16.1, PAX6, RIPPLY3, H2AC8, KIN, BLCAP, CDY7P, MOBP, RP11-712B9.5, CD80,
CTD-2369P2.10, SAMD13, OR1N1, C5AR2, PTCH1, RND1, RP11-408E1.1, H3C12, MAPK12, H2BC27P, IGFALS, HEMK1, MIGA1, ZNF688, ANKRD13D, AC012362.3, AC009238.8, AL358852.1, SGSM2, LENEP, YWHAEP7, RP11-628J14.1, D2HGDH, VTI1A, CSKMT
